Gene list: mRNA metabolic process
Species: Homo sapiens
Database: Harmonizome dataset GO Biological Process Annotations 2025
Description: The chemical reactions and pathways involving mRNA, messenger RNA, which is responsible for carrying the coded genetic 'message', transcribed from DNA, to sites of protein assembly at the ribosomes. (Gene Ontology, GO_0016071)
Link: http://amigo.geneontology.org/amigo/term/GO:0016071
Set type: biological process
Association: gene-biological process associations from curated gene annotations
Measurement: association by literature curation

Genes (102):
PPARGC1A, CELF1, ERN1, H2AB2, EXOSC3, PRPF3, METTL14, APOBEC1, NUDT16L1, HNRNPA0, DXO, SYNCRIP, YTHDF2, AGO3, DHX15, HNRNPAB, AKAP8L, A1CF, HSPA1A, PCBP2, SF3B4, PRPF18, MYG1, RNASEH1, SF3A3,
CPSF6, LSM3, DCPS, SSB, HSPA1B, HIPK3, RIDA, PRKCA, EREG, DDX5, NANOS2, NCBP1, ZFP36, PNPT1, SF3A1, NUDT16, FASTKD4, SFPQ, H2AB1, ATXN2L, METTL3, SF3B2, DCP2, PCIF1, SRSF1,
SRSF4, HNRNPR, SRSF7, NUDT12, NCBP2, SCAF11, CHD8, EXOSC9, SRRM4, TCERG1, METTL16, PCBP3, LSM6, U2AF1, PABPC3, ZC3H13, PRPF8, TRMT61B, SON, TP53, USP39, NSUN2, GEMIN2, SF3A2, SLFN14,
HNRNPA2B1, LSM5, SND1, ZFP36L2, CNOT10, DIS3L, SRSF9, METTL8, EXOSC5, DIS3L2, CBLL1, IRF3, TRMT6, PRMT9, TRMT61A, KIN, VIRMA, WTAP, SRSF5, CMTR1, LSM2, U2AF2, TRMT10C, MBLAC1, AGO4,
DCP1A, NUDT21
